# malate dehydrogenase (decarboxylating) (NAD+) activity

Organism: Nakaseomyces glabratus CBS 138
Source: Gene Ontology annotations
Aspect: molecular function
Evidence codes: IEA electronic annotation

Catalysis of the reaction: (S)-malate + NAD+ = pyruvate + CO2 + NADH.

Genes annotated directly (1):
- CAGL0L02035g: enables, IEA

Identifier: GO:0004471
Synonyms: malate dehydrogenase (oxaloacetate-decarboxylating) activity
Parent terms: is a malic enzyme activity; is a oxidoreductase activity, acting on the CH-OH group of donors, NAD or NADP as acceptor
